Set: Oral Candidiasis
Species: Homo sapiens
Database: Harmonizome dataset DisGeNET Gene-Disease Associations
Description: A candidiasis that involves fungal infection of the mucous membrane of the mouth by Candida species, which is characterized by thick white or cream-colored deposits on inflamed mucosal membranes. (Human Disease Ontology, DOID_14262)
Link: https://www.disgenet.org/browser/0/1/0/C0006849
Set type: disease
Association: gene-disease associations curated from genetic association studies
Measurement: genetic association by data aggregation from genome-wide association and other genetic association studies

Genes (47):
APCS DEFB4B IL12RB1 MT-CYB DEFB1 STAT2 IGFALS ADH1A PTPRH ALB IL1B PLB1 IL17A CBS DEFB4A CDR2 IL22 MUC1 LRRCC1 IL4 ZMYND10 IFNG LYZ CXCL8 SCLT1
TRAF3IP2 ELK3 AKR1A1 ELK4 NR4A3 B2M CCL5 HTN3 IL1RN STAT3 LTF PLCG1 IL23A FLG TNF PSAP SEPTIN7 IL1A IL6 SOD1 PLD1 SH2D1A
